ZNF799 (zinc finger protein 799)
Homo sapiens, ChEA3 tissue library, retina

Content: genes co-expressed with the factor in samples of this tissue

Co-expressed genes (300):
ZNF443 ZNF700 ZNF714 RBL1 ZNF567 DDX52 MCM8 DSN1 ZNF823 UBA2 ZNF749 CTC-471F3.5 RP11-15H20.8 RLIM RP11-420K14.6 BRCA1 RTTN ZNF227 BRI3BPP1 NUP50 ZNF887P ZNF235 BNIP3P24 PDXDC2P NANP
ZNF699 ZNF573 RNF138 ZNF587B ZNF8-ERVK3-1 RP11-75A9.3 ATAD5 HMGXB4 DONSON ZNF878 ZNF607 KNOP1 EIF4A3 ZNF230 THOC2 SMURF2P1 ZNF461 PHF6 BRWD3 CTD-2553L13.7 RPS6KB1 POLA1 METTL16 RBM39 TUBD1
PANK2 FANCB NUFIP2 SCML1 INTS2 ZNF121 ESCO1 TAF1 BNIP3P40 NKRF HAUS2 ZNF792 POLG2 HAUS5 BNIP3P10 ZNF841 TTI1 SCML2 BLM CDK12 TOP3A SPIN4 RGL4 ZNF724 BRIP1
SMYD4 RFWD3 DHX8 ZNF778 ABHD3 MIS12 ZNF20 ZNF833P CCDC134 RPS3AP3 LL22NC03-80A10.6 DDX3X PALB2 ZNF587 TSR1 FAM199X COPS3 ACTR5 ZNF530 ZNF260 SUZ12 TMEM170A ZNF93 ZNF565 SMAD4
TICRR ZNF790 ZNF146 PPP4R1L SNX6P1 WDR76 ZNF343 ITCH ZNF69 USP9X GINS1 PIGL HNRNPL ZNF507 ZNF730 C18orf54 ZNF845 JADE3 RBBP5 MIMS1 LTN1 CD46 ATP7A BNIP3P17 PRDX3P1
CCNE1 PTRH2 CTC-512J12.7 CSTF1 RPRD1A COIL ZNF112 SOCS6 RIMKLBP1 DHX35 SUZ12P1 BNIP3P27 CDC27 SS18 ZNF180 AL590762.10 ZFP30 RPL7P57 CDK5RAP1 ZNF182 CNOT1 NFATC2IP ZNF570 SPAG9 RP11-255H23.2
BNIP3P38 HNRNPA1P16 HASPIN PSMD10P1 NOL11 SRSF1 MORC3 MGME1 KPNB1 GPSM2 RP1-37M3.8 ZNF45 GOSR1 CTC-559E9.13 RP11-369G6.2 CDC6 MYO19 ZNF708 GJC1 ZNF550 CCNF RP11-613C6.4 DHX33 NONO RBM41
METTL4 AC109631.1 ROCK1 ARMCX5 FANCA ADAT1 ZNF280C STAG2 PRR14L ZNF558 SMCHD1 ZNF417 CENPI LIG1 PSMD12 ZNF100 VN1R81P ZNF136 ZNF569 DIP2A LINC00674 HEATR6 AKAP8 CTC1 FANCI
ZNF433 TAF4 SMC1A GCNT1P1 NUP155 METTL21AP1 NUDT21 SPC24 PBX4 RPRD1B LMAN1 ZNF552 CRKL ZNF468 ZNF284 RSL1D1 ZNF846 RP5-1042K10.12 RIOK3 ASXL1 PAXBP1 CEP95 GART TOP2A CXorf38
RNMT ZNF283 OGT RP3-408N23.4 BNIP3P25 LIG3 CRLF3 ZNF234 ELP2 MALT1 IRGQ ZNF460 CTD-2522E6.4 NDUFA3P1 CDC45 CDC42EP3P1 CTC-479C5.11 LRRC37B PRDM15 PRELID3B STK4 SF3B3 ZNF221 TAF5L SETD6
TFAM SENP1 RP4-620E11.4 FAM156A PAIP1 ORC6 PIP5K1A PTPN2 ANKRD27 TPX2 KIF18B BNIP3P22 MFSD1P1 STIL TNPO3 TLK2 ERCC6L ATAD2 NDUFB8P2 HAUS1 GGNBP2 FIGNL1 USP10 RBBP9 ZNF625
ZNF266 ZNF137P RALGAPB GK CTD-2331H12.8 ESF1 ZNF529 SH3GL1P1 CTC-559E9.6 PCNT GCNT7 CTC-412M14.5 MED14 MYBL2 ZNF85 NARS1 CEP250 TIMM9P2 VDAC1P11 AP1G1 ZNF320 CCP110 RP11-56B16.2 TCF19 NUP88
